positive regulation of NLRP3 inflammasome complex assembly
Canis lupus familiaris, Gene Ontology annotations

Any process that activates or increases the frequency, rate or extent of NLRP3 inflammasome complex assembly.

Identifier: GO:1900227
Synonyms: activation of NALP3 inflammasome complex assembly; positive regulation of NALP3 inflammasome complex assembly; up regulation of NALP3 inflammasome complex assembly; up regulation of NLRP3 inflammasome complex assembly; up-regulation of NALP3 inflammasome complex assembly; up-regulation of NLRP3 inflammasome complex assembly
Parent terms: is a positive regulation of protein-containing complex assembly; is a regulation of NLRP3 inflammasome complex assembly; part of positive regulation of inflammasome-mediated signaling pathway
Regulates: positively regulates NLRP3 inflammasome complex assembly
Aspect: biological process
Evidence codes: IBA biological aspect of ancestor; IEA electronic annotation; ISS sequence or structural similarity

Genes annotated directly (3):
- NEK7 (NIMA related kinase 7): involved in, IBA; IEA
- TLR9 (toll like receptor 9): involved in, IEA; ISS
- USP50 (ubiquitin specific peptidase 50): involved in, IBA; IEA

Genes annotated directly: involved in, IEA (16):
- TLR4 (toll like receptor 4)
- MAVS (mitochondrial antiviral signaling protein)
- PTPN22 (protein tyrosine phosphatase non-receptor type 22)
- LATS1 (large tumor suppressor kinase 1)
- MARK4 (microtubule affinity regulating kinase 4)
- ZDHHC5 (zDHHC palmitoyltransferase 5)
- DHX33 (DEAH-box helicase 33)
- ADCY7 (adenylate cyclase 7)
- PPP2CA (protein phosphatase 2 catalytic subunit alpha)
- BTK (Bruton tyrosine kinase)
- LATS2 (large tumor suppressor kinase 2)
- OR6A2 (olfactory receptor family 6 subfamily A member 2)
- MARCHF5 (membrane associated ring-CH-type finger 5)
- MYD88 (MYD88 innate immune signal transduction adaptor)
- CD36 (CD36 molecule)
- PRKD1 (protein kinase D1)
